Disease: developmental and epileptic encephalopathy 14
Species: Drosophila melanogaster
Database: Alliance of Genome Resources disease annotations
Description: A developmental and epileptic encephalopathy characterized by refractory focal seizures developing by 6 months of age and arrest of psychomotor development that has material basis in heterozygous mutation in the KCNT1 gene on chromosome 9q34.
Identifier: DOID:0080439
Synonyms: DEE14; early infantile epileptic encephalopathy 14; EIEE14; malignant migrating partial seizures of infancy; MMPSI
Parent terms: is a early infantile epileptic encephalopathy; is a autosomal dominant disease; is a developmental and epileptic encephalopathy
Evidence codes: IEA electronic annotation

Associated genes (1):
- SLO2 (slowpoke 2): implicated via orthology, IEA based on KCNT1 (Hsa), Kcnt1 (Mmu)
